Gene list: negative regulation of apoptotic signaling pathway
Species: Homo sapiens
Database: Harmonizome dataset GO Biological Process Annotations 2025
Description: Any process that stops, prevents or reduces the frequency, rate or extent of apoptotic signaling pathway. (Gene Ontology, GO_2001234)
Link: http://amigo.geneontology.org/amigo/term/GO:2001234
Set type: biological process
Association: gene-biological process associations from curated gene annotations
Measurement: association by literature curation

Genes (75):
ACAA2, ACVR1, AKT1, AREG, ASAH2, BAK1, BCL2, BCL2L1, BDNF, BIRC6, BMP4, CFLAR, CLU, CSNK2A2, CX3CL1, CX3CR1, DDX3X, FXN, FZD9, GATA4, GHITM, GPX1, GSTP1, HERPUD1, HSPA1A,
IFI6, IGF1, ITGA6, ITGAV, LGALS3, MAPK8IP2, MAZ, MED12, MMP9, MPV17L, NOC2L, NOL3, NR4A2, PARK7, PELI3, PHIP, PINK1, PLAUR, PPEF2, PPIF, PRELID1, PRKN, PSMD10, PSME3, QARS1,
RB1, RELA, RIPK1, RTKN2, SCG2, SH3RF1, SIAH2, SLC25A31, SLC25A4, SLC25A5, SLC25A6, SLC35F6, SLC6A4, SOS1, SRC, TCF7L2, TGFBR1, THBS1, TMBIM6, TMEM14A, TNF, TRIAP1, URI1, WNT16, ZMYND11
